Organism: Homo sapiens
Source: Harmonizome dataset GO Biological Process Annotations 2015
Set type: biological process

Genes (19):
- TGFB1 (transforming growth factor beta 1)
- STAR (steroidogenic acute regulatory protein)
- SMYD3 (SET and MYND domain containing 3)
- AGTR2 (angiotensin II receptor type 2)
- TRIM63 (tripartite motif containing 63)
- FBXO32 (F-box protein 32)
- ARG1 (arginase 1)
- CRH (corticotropin releasing hormone)
- AQP1 (aquaporin 1 (Colton blood group))
- MSTN (myostatin)
- CASP9 (caspase 9)
- CCL2 (C-C motif chemokine ligand 2)
- SERPINF1 (serpin family F member 1)
- FECH (ferrochelatase)
- TFAP4 (transcription factor AP-4)
- EGFR (epidermal growth factor receptor)
- IL6 (interleukin 6)
- PLAT (plasminogen activator, tissue type)
- ASS1 (argininosuccinate synthase 1)

Set: cellular response to dexamethasone stimulus
Any process that results in a change in state or activity of a cell (in terms of movement, secretion, enzyme production, gene expression, etc.) as a result of a dexamethasone stimulus. (Gene Ontology, GO_0071549)
Link: http://amigo.geneontology.org/amigo/term/GO:0071549
